# inositol-1,4,5-trisphosphate 6-kinase activity

Organism: Homo sapiens
Source: Gene Ontology annotations
Aspect: molecular function
Evidence codes: ISS sequence or structural similarity

Catalysis of the reaction: 1D-myo-inositol 1,4,5-trisphosphate + ATP = 1D-myo-inositol 1,4,5,6-tetrakisphosphate + ADP + H+.

Genes annotated directly (1):
- IPMK (inositol polyphosphate multikinase): enables, ISS

Identifier: GO:0000823
Parent terms: is a inositol trisphosphate kinase activity
